GO term: aspartate kinase activity
Species: Candida parapsilosis CDC317
Database: Gene Ontology annotations
Description: Catalysis of the reaction: L-aspartate + ATP = 4-phospho-L-aspartate + ADP + H+.
Identifier: GO:0004072
Parent terms: is a phosphotransferase activity, carboxyl group as acceptor; is a amino acid kinase activity
Aspect: molecular function
Evidence codes: IEA electronic annotation

Genes annotated directly (1):
- HOM6 (homoserine dehydrogenase): enables, IEA
